# metolachlor

Organism: Homo sapiens
Source: Harmonizome dataset CTD Gene-Chemical Interactions
Set type: chemical
Association: gene-chemical associations by manual literature curation
Measurement: association by literature curation

A racemate that consists of equimolar amounts of (R)- and (S)-metolachlor. (Chemical Entities of Biological Interest Ontology, CHEBI_6902)

Genes (10):
- CYP19A1 (cytochrome P450 family 19 subfamily A member 1)
- CYP3A4 (cytochrome P450 family 3 subfamily A member 4)
- NR1I2 (nuclear receptor subfamily 1 group I member 2)
- CYP1A1 (cytochrome P450 family 1 subfamily A member 1)
- CYP2C19 (cytochrome P450 family 2 subfamily C member 19)
- NFE2L2 (NFE2 like bZIP transcription factor 2)
- CYP2B6 (cytochrome P450 family 2 subfamily B member 6)
- ABCB1 (ATP binding cassette subfamily B member 1)
- CYP1A2 (cytochrome P450 family 1 subfamily A member 2)
- AR (androgen receptor)

Link: http://ctdbase.org/detail.go?type=chem&acc=C051786
